# Asbestosis

Organism: Homo sapiens
Source: Enrichr library Rare Diseases GeneRIF Gene Lists
Set type: genes associated with a disease
Resource: https://www.ncbi.nlm.nih.gov/gene/about-generif

Genes (48):
AGER, ANGPT1, BCL2, CALB2, CAT, CCL3, CD4, CHI3L1, CHIT1, CXCR3, CYCS, DUSP10, EPHX1, FAS, GSTM1, GSTP1, GSTT1, HMGB1, IFNG, IL10, IL1B, IL6, KIF18A, KIF5A, MAP2K1,
MAPK14, MAPK9, MCU, MSLN, MTOR, NF2, NLRP3, NOS2, OGG1, PPP1R14A, PRDX1, PRDX2, PTGS2, RAC1, SERPINA1, SIRT3, SOD2, SOD3, TGFB1, TNF, TPM4, VEGFA, XRCC1
